Organism: Homo sapiens
Source: Enrichr library CellMarker Augmented 2021
Set type: marker genes of a cell type
Resource: http://biocc.hrbmu.edu.cn/CellMarker/

Genes (96):
A2M, ACKR1, ACVRL1, ADCY4, ADGRF5, ADGRL4, ALDH2, ANO2, APLNR, APOD, AQP1, ARHGEF15, BCL6B, BMX, C1QA, C1QB, C1QC, C1QTNF5, CALCRL, CCL14, CCL21, CD163, CD34, CD93, CDH5,
CLDN5, CLEC14A, CLEC1A, CLEC3B, COX4I2, COX7A1, CSF1R, CYYR1, DYSF, ECSCR, EMCN, ERG, ESAM, F13A1, FABP4, FAM107A, FGD5, FHL5, FLT1, FMO2, FOLR2, GGT5, GJA4, GPIHBP1, GSN,
IL33, ITGA9, KDR, LDB2, LRRC32, LYVE1, MMRN1, MMRN2, MRC1, MYCT1, MYH11, NOTCH4, PCDH12, PDK4, PECAM1, PLVAP, PTGDS, PTPRB, RAMP3, RAPGEF3, RASL12, REM1, RNASE1, ROBO4, SCARF1,
SELE, SELP, SERPING1, SHE, SHROOM4, SIGLEC1, SLC24A3, SLCO2B1, SOX17, SPARCL1, STAB1, TDRD10, TEK, TIE1, TMEM176B, TNS1, TNXB, VSIG4, VWF, VWFP1, ZNF366

Set: Endothelial cell:Heart
